GO term: hypoxia-inducible factor-proline dioxygenase activity
Species: Sus scrofa
Database: Gene Ontology annotations
Description: Catalysis of the reaction: 2-oxoglutarate + L-prolyl-[hypoxia-inducible factor alpha subunit] + O2 = CO2 + succinate + trans-4-hydroxy-L-prolyl-[hypoxia-inducible factor alpha subunit].
Identifier: GO:0160082
Synonyms: HIF prolyl hydroxylase
Parent terms: is a peptidyl-proline 4-dioxygenase activity
Aspect: molecular function
Evidence codes: IEA electronic annotation

Genes annotated directly: enables, IEA (4):
- P4HTM (prolyl 4-hydroxylase, transmembrane)
- EGLN1 (egl-9 family hypoxia inducible factor 1)
- RAB4B (RAB4B, member RAS oncogene family)
- EGLN3 (egl-9 family hypoxia inducible factor 3)
